Organism: Homo sapiens
Source: Harmonizome dataset Klijn et al., Nat. Biotechnol., 2015 Cell Line Gene Expression Profiles
Set type: cell line
Association: gene-cell line associations by differential expression of gene across cell lines
Measurement: gene expression by RNA-seq

High expression (820):
SDHAP3 CREG1 LRRC37A3 LPCAT1 APOL6 CD2AP CTSD DHX29 FCHO2 CCNO SAP30L-AS1 MCIDAS TSPAN15 TARS1 AHCYL2 CPM NAPSA BRPF3 UBQLN2 CCDC6 DROSHA C10orf95 FLJ32255 SNX18 TMEM267
MTREX ADSS2 SETD9 NPTN PAIP1 GDPGP1 CCDC127 MICU1 TEX9 MPP7 WDR70 TLCD1 CDC42EP1 ARSA LMBRD2 FBXO4 STRIP2 RNPEP USP54 TMEM53 NDUFS4 GRHL3 MUC1 GOLPH3 ELFN2
CLCF1 SLK C5orf22 ZFAND6 LOC648987 YWHAH CHKB-DT PRR29 OSMR MSLN LOC100294362 RAB27B SLC68A1 VKORC1L1 CPLANE1 EVPL NOS1AP CEP72 VIPR1 OCLN FEM1C GTF2A2 BNIPL HLA-G LTA4H
TOB2 COXFA4L3 GCAT MTMR12 FABP3 CIB1 DNAH5 ANXA2R HLA-F-AS1 C1orf226 SLC16A14 PTGER4 PLAAT4 PRR34-AS1 MYO5C PIP5KL1 CRYBG2 NSUN2 IGSF3 PGM2L1 NPEPPS SLC38A9 RNF213 ASCC2 DNAH2
CLPTM1L DNAJC21 MTMR14 PLPP1 CASTOR1 RAPH1 XPR1 MCU ALG10 DRC8 PERM1 ADK MST1R RPL37 PLEKHN1 MGST1 LOC153684 SLC25A23 LRP10 SLC6A9 GPX1 SPTB CBY1 RAD1 MIR2110
SMCO4 TENT4A MAPK13 IL27RA LAMC2 PRR34 ADCK5 SLC25A41 MTMR3 TCF20 SLC60A1 VEGFA S100A6 SELENOF GALNT3 ESYT2 PACSIN3 CYB5A ATPSCKMT LINC01547 VWA1 CKB PHETA2 UNC5CL SMPDL3B
ELOVL5 DSTNP2 CFAP96 STING1 PRODH GLB1 SUMF1 PRR14L CRABP2 HRH1 PRMT2IP SLC16A8 YIPF3 PWWP2B ARHGAP27P1 CTSS TNFRSF21 BRIX1 NDUFS6 ATF6B HOMER3 RIMOC1 C1orf116 TRIP4 RNF141
STAT4 IFT57 AMACR PIK3CB TSPAN6 SLC38A10 MIR1307 ZNF622 NNT-AS1 FAM174A SGMS1 PLXNB2 SDSL NUP155 PFKFB2 SLC39A4 NIPBL LOC100507053 MAN2A1 HEXIM2 MBIP PDCD6 ARPC1B C1QTNF3-AMACR POLN
TAPBPL ZBTB22 STEAP1 NECTIN4 LOC100506411 BPNT1 MRPS30 TCN2 CTH B4GALNT3 NYNRIN SCO2 SCAMP2 DESI1 TSPO CAMK1D C1QTNF6 BRD9 CPD CIMAP1B ARHGAP27 FBXO9 RGL2 EXOC3 SORT1
TBC1D10A SRD5A1 RASD2 ABCA12 HIPK2 CCDC186 LOC100506476 UQCC2 MUC4 VPS52 RTL6 RAB25 MNS1 MOV10 FKBP2 TAF13 ZBTB41 ZBTB35 LMAN2 IGSF9 NHSL3 HLA-C PAFAH2 RPS6KA3 TRIP13
CABIN1 UNC93B1 GALR2 JADE2 RUNDC1 LOC100652894 DGCR6 NADK2 CSNK1A1 CTTNBP2NL CD47 NCEH1 SPPL2A IFI6 LMO7 ELF3 MRPL36 PARD3 TBCC ADM2 SIRPB2 EPB41L4B C1RL CYP1A1 PAM
SPSB2 KIAA0319L PIM3 RCOR1 PITPNM1 BRAF FAM184A OAT YIF1B MMUT TAPBP PARP10 HYCC2 PPARD PLAAT3 PIGB CUL9 GPX8 SLC30A3 PRRG4 ARHGAP1 DNAL4 KANSL1-AS1 DRC10 C5orf34
SYTL2 ATP9B TMEM62 LOC728613 ALG12 HBEGF GTF2H2C_2 HERC6 SEMA4B INAVA GTF2H2 GPSM2 ZNF670-ZNF695 SORBS1 FMO5 GALM HCG25 PPP1R16A PPIC RICTOR MIER3 TBC1D9B DAGLA NNT GBP3
KDELR3 SOAT1 BCL2L15 GLS CHST3 ICE1 STEAP2 FBF1 SPON1 TRIO TMC4 STS SLC52A2 FAM20A PEX26 GBP2 ADAM9 MARCHF6 ATP2A2 APLP2 GALNT18 TBC1D22B C19orf33 SERPINF2 ZNF281
RPL13P5 MIR4761 LINC00999 CTNNBIP1 CLN8 CDKL5 IFFO2 TMEM184B MAP3K6 RAB11FIP1 APOBEC3A MIR4707 MYOF LINC00482 UBE2D4 TONSL MTMR11 GSTK1 RREB1 EPS8L1 MAPKAPK3 HMOX1 CTNNA1 BICDL3P TMEM63A
ZNF695 PLCH1 OTULIN PRRG2 GOLGA7B MYD88 POMK ZMYND12 BMS1P20 ERBIN DENND6B RECQL4 OAS3 S100A11 CNIH4 HAS3 ABCG2 PLXNA2 BCAR3 OTUD7B NFKBIZ MAP3K9 ARMC7 C10orf55 GCNT2
NTN4 MON1A SASS6 MGAT4B SDC3 ACSM3 MX1 SYPL1 GRAMD2B LOC100129046 MXD1 SPATA32 TJP3 NGEF PLAU MED15 C6orf47 CDK2AP2 USP18 AHR BLTP3A TSPAN12 TICAM1 PYCR1 RHOC
JDP2 RHOV SGPL1 MAGI3 C6orf132 DNASE2 LAMP3 TRIM45 LTC4S MED14 KIAA0319 HEXIM1 ZDHHC11 GRAMD4 SLC35A2 LTK SLC29A2 GPBP1 DTX3L PDIK1L FAM13A-AS1 MIR939 TRERF1 SGSM3 FUCA1
C10orf95-AS1 SMURF1 MOB3B KCTD21-AS1 FAM13A MIR4728 ALDH16A1 LMF2 OAS1 SLC30A5 GTF2H4 SLC16A1 COMT OPLAH GJD3 SP6 AP1B1 KPTN MAGIX FASTKD3 PANK3 PSAP TSPAN1 CCDC134 ABLIM1
ERO1A SELENOO AFAP1L2 TLCD2 MIR1229 DAB2IP EFCAB14 LRRC8B RYR1 SLC25A17 MARVELD2 TTC33 AHCTF1 TMED5 DNAJC4 LUZP1 CLSTN1 RPGRIP1 PEX11G SLC35A3 GCLC IFI27 ARL6IP5 CDK1 VANGL1
ERICH1 BTBD9 ITM2B EXOC8 SPAG5-AS1 PHLDA3 ERAP2 DDAH1 IL4R TPCN1 PECR IFIT1 IFITM10 MKNK2 BPGM CLIC2 CSPG4 YPEL2 ARL4D NTN1 SIL1 TRIM34 DAG1 ALKBH8 TMEM254
H2BC6 TMEM106A AP2B1 DESI2 SPECC1L LOC148709 ABHD14B SLC7A5 LOC440434 MIR937 KLHL13 PLCB2 CANX SUB1 AOC2 TIPARP CPSF1 APOBEC3B ALX3 SLC35F6 SLC8B1 NLRX1 ERBB2 ARAP2 RBFOX2
RRP7BP ALDH1L2 MPST COL17A1 GUSBP1 NOTCH3 TIPARP-AS1 LOC730081 APOBEC3D PGAP3 IFI35 HGSNAT ANK3 LSR B3GALNT2 TRPM4 TST ROR1 TACC2 TGFBR3L ABCC6 SERPINB1 OCEL1 ABHD14A FHDC1
KCTD21 SCUBE3 SNX19 SMAGP DAP FAS RAB15 ISG15 RILP SECTM1 SLC35B2 MPND PLEKHM1 HAUS4 DCDC2B CYP1B1 CARMIL1 TRAF4 AQP6 GPT2 SFR1 FAM86FP RNF215 ZNF341 ASL
CELSR1 TTC17 SFN OAS2 TBX6 DSG2 CDH3 NR2F6 AHDC1 PTGES FGD4 FKBPL PCDH1 PARP9 ARHGAP32 MICAL3 TM4SF1 PARP14 DHRS12 ANKS1A CLCC1 ARK2N POC1A MREG PITPNM2
CCT5 DDR1 ATP2B4 ARSD NICN1 TMEM217 SHARPIN ACBD3 CEBPD IQANK1 NEURL1B VEGFB ATOSA SNRPGP15 ODR4 CDH24 GDPD3 HLA-F CYSTM1 HROB SUN2 SLC50A1 DUSP10 EHD2 CTSL
LOC100131347 SPSB1 APBA1 DNAJC10 RPL23A ZNF532 DNAJC16 ASCC1 IRF9 ANGPTL4 FHOD3 RGS14 ENDOD1 FAM149B1 BCL2L13 SDC1 RAP1A ALS2CL PFKFB3 INTS7 SCNN1A CYP2S1 MIR3916 LAMB3 TENT5C
NRBP2 IER2 KIAA1671 FGD6 SLC23A3 IFIT3 DGKH PTPN23 FNDC5 SUCLG2 MR1 ZDHHC21 RNF111 SLC25A1 ANXA11 EFCAB14-AS1 MBOAT2 CEP55 BLTP2 PRR15L ANKRD54 ZBTB42 SAMD9L ZNF76 AMN
DENND1B RAB38 SLC9A3-OT1 POLR2J4 PICK1 HYAL3 RABL2B L3MBTL2 MAN1A2 CSDE1 CD55 NCAPH2 COCH ZNF714 LURAP1L LYST NUDT14 GSTCD ZNF185 LOC100506071 OXTR ST14 FAXDC2 PEX6 SLCO3A1
HYAL2 MRPL55 C1orf35 NAT1 SIDT1 PPM1J GOSR1 MGST3 STT3A DNAAF4 MNMIP1 C5orf15 JUNB NAMPT MYH9 TMOD3 IER5 SGMS2 UBQLN4 DLL4 FA2H ABCC10 CARD6 ZNF467 PRKAA1
TSPAN3 PTPRB SGPP2 NCOA7 WARS1 RASD1 PTGFRN CHST15 BAIAP2L1 LOC100505666 ABCB8 RBM47 TRMT2A ERN1 ITGB1 RPS6KA2 TM2D2 NHLRC2 MAPK11 ERP29 YIF1A IDS GPRC5A LRRC27 SLC39A7
CSNK1G1 B4GALT3 TMED2 MIR4653 TBC1D3 DUSP5 ABLIM3 OGG1 INTS5 TTC9 BPHL MTAP LHFPL2 RASGRP1 SRFBP1 ZDHHC4 SARS1 SNX7 IKZF2 STK32C CAST GPR156 BICRA HIBADH MAP3K13
NIBAN1 LOC100131373 PCK2 FARS2 CERS1 CC2D2B DNAH14 ZNF669 MIR4315-2 CYP2D7 AGAP5 ABCC3 TMBIM6 GMPPB ABHD16A PYCR3 BCL3 HFE TMC5 B3GNT7

Low expression (755):
SLC13A3, MRPL42P5, LMBRD1, MEIOB, ZBED5, SLC12A2, RAE1, AMH, C11orf58, PSMA1, HSPA12B, PEX3, C2orf81, SLC12A2-DT, ZDHHC13, CAMKK1, EIF3J-DT, TBPL1, LOC256880, DNAJC24, USP47, LOC100507346, RNF114, SBF2, LOC100134368,
CCDC136, KIZ, LYRM2, GCNT7, GXYLT1, ZKSCAN2, TERF1, WDR54, FUS, SPMIP4, GLT8D2, GOPC, FAM120A2P, COPS2, ECT2L, MATK, RAB11FIP3, WTAP, GFOD2, PHF20, CCDC13, MYO1H, ZCCHC3, NAP1L4, DNM2,
SRP14, ETAA1, SENP6, SLC2A6, SIM2, C5, C17orf100, WDCP, CHD4, TIMM10B, RTF2, ADD3-AS1, MPLKIP, TOGARAM2, PSMB1, TSG101, LINC00265, TMEM230, ELP4, RNF32-DT, MOSMO, INTS6L, WDPCP, PCMT1, TP53RK,
AEBP1, WHAMMP3, GTF2H1, FBXO3, NDUFAF5, ULBP1, SMARCD1, VPS39, IMMP1L, SMIM8, CRNKL1, ZNF275, AAR2, FAM120B, KIF17, MFAP1, SLC36A1, FBXO36, CRLS1, PTDSS2, GABPB1-IT1, RNF25, MAGI2, PTCH1, GCFC2,
ZSCAN29, C12orf75, CARM1, GZF1, BLOC1S6, GTF3C3, METAP1D, NAA20, LHB, TECTA, LRRC70, HBS1L, RANBP10, MIR3682, ZNF343, TFEB, SRSF6, MAP1A, SBF2-AS1, SPON2, ADNP, PRMT3, ABAT, DGUOK, ENO3,
GGH, ZFTA, SUCLG1, CHD6, LOC644656, EIF4G2, FAM168B, SCAF8, SERGEF, MRFAP1L1, ZNF346, KCTD17, ZNF286A, C6orf120, ABI2, TAF9B, ASNSD1, TTC32, TRMT6, PEDS1-UBE2V1, DOK1, IFT52, TSLIG3B, EID1, SESN1,
KLF13, MTMR10, KCNJ13, EIF3M, SNORD102, RBM18, HAUS2, ASF1A, ADD3, ERCC6L2-AS1, ITGB1BP1, ODAD3, LOC100507460, TRMT61B, JMJD7, AFG3L2, FAM216A, PKD1L1, VPS54, NDUFAF4, HSF2, GABPB1-AS1, MSI2, POLR3F, SLC35A1,
SNORD37, IDH3B, SOCS5, HRAS, TSN, CLHC1, KRI1, LOC441242, PHF3, PREP, SLC31A2, ARFIP2, EID2, PSMB7, TTBK2, TSNAXIP1, UNC79, KATNA1, SPEG, LOC100132215, MGME1, SMAD5-AS1, EID2B, PHLPP2, SOD1,
VTA1, DNAH12, CSNK2A1, METTL5, RBM44, NDUFAF1, NELFCD, CSF1R, ZNF292, PSMC1, PANK2, CAPRIN2, TIAM2, SMYD5, E2F6, SNRPB2, NAT10, CDIPTOSP, CEP162, TMEM242, STARD7-AS1, ZNF770, GREB1, RMND1, CCDC32,
SPDYA, PTDSS1, PLEKHO2, SOS1-IT1, RNGTT, GOT2, VPS26C, UBE2V1, LOC100507283, MYBPC3, CORO7, FAM78A, RARS2, SAAL1, STK4, SYNE3, SNHG7, UBE3D, STARD9, PARP16, LRRC57, SSB, NSMCE3, EIF3F, ZNF653,
TEX10, TMEM229B, ZNF263, HNRNPH3, UBXN4, CRIPT, SLC25A42, PJA1, CTDSPL2, MRPS9, CDHR2, LOC100127974, KCNAB2, SRP14-DT, ARL14EP, NOP56, LOC642441, ZSCAN5A, CCNDBP1, ID2-AS1, CCDC146, PAFAH1B1, LTV1, UBE2V2, ILF3,
SOD2, UQCRBP1, CAPRIN1, TCP1, UBE3A, RPUSD2, TAB2, LPCAT2, CERS5, DCAF17, OSER1, LINC02210, TIGD4, ASB3, ATG4D, MAPRE1, PPP6C, TMOD1, RTF1, AP2A2, CIAPIN1, LOC100506276, RDH14, PDHX, FOXO3B,
HDDC2, XRN2, GPR75-ASB3, CDC37, OSBPL5, SYNGR3, ESF1, PAIP2, EHBP1, ZNF200, ERO1B, OSCAR, TEX19, ARID3C, BFAR, PAX6, IMMT, PTPRA, ILKAP, ZBTB24, TRIM72, ADISSP, C21orf91, PSMD13, PGBD4,
CACNB1, CNIH3, MKKS, C11orf16, MBD5, DEAF1, LCMT2, SRBD1, TRIM68, GXYLT2, MRPL18, LOC283788, FER1L5, CEP43, LOXL3, LOC283588, FHIP1B, NATD1, SNORD86, KANK3, RMDN1, PPP1R9B, PCBP1-AS1, CLASP1, FAM227B,
OTUD6B, LOC341056, GAB3, DARS1, SLC27A1, TBP, MIR1292, MIR423, CXXC5, PHF10, COMMD7, MDH1, MAP3K4, PCNA, UBOX5, UFL1, DYNLT2, ZSCAN5B, CHRD, CHIC1, AGBL5, CPNE1, RBM12, SYNCRIP, NSG1,
PCMTD2, CCDC192, PCBP1, HSPBAP1, GNRH2, USP7, ZBED5-AS1, CA11, STARD7, VAPB, DCTN1, ZFP1, MTERF3, EIF3J, RABEP1, SERINC4, RRP8, IST1, GAL3ST3, NDRG2, CCT2, ZSCAN32, TRA2B, CFAP20, CEP68,
CHAMP1, KYAT1, BACH1, RHBDL3, DDHD1, SNORD62B, NT5C1B-RDH14, HNRNPK, ARL2BP, SPRED3, SLX1A, POU2F2, TRAF6, TMEM151B, ACP1, NDRG4, UBE2C, SMIM11, SHLD1, SFPQ, NANP, NUS1, ATP11C, HSBP1, MMEL1,
SPATA33, MPHOSPH6, ARL3, DNAJB5, BBS10, MUC12, ZNF337, DSTYK, THSD1, POLR2D, LINC00938, TMEM74B, TSTD2, RBM39, ZBTB26, NACAD, HVCN1, MRPL39, ANKRD34A, SLC23A2, DIDO1, DNAJA2, TSPYL4, MCM8, CDC40,
AQR, COPS4, CSTF1, SMU1, ORMDL1, CCDC73, OIP5-AS1, MSI1, MRFAP1, TUBGCP5, EIF3IP1, VCP, EXOG, GTF3C5, DCHS1, CCT8, TBCEL, TNRC6C, COQ3, ITPA, APIP, PTCD3, MRPL23, RAB8B, ZNF503,
GFOD1, NPIPA5, ALG10B, FASTKD5, ZNF195, ZHX3, MARCHF7, ACOT7, MTRF1L, COMMD9, POTEKP, RRM1, DNPEP, PAPOLG, LOC100128288, FDX2, MAPDA, WDR35, CCT4, FAN1, SBSPON, LINC02901, NHEJ1, RRN3, HYPK,
CFAP61, LETM2, CTR9, DCAKD, POLR2C, GABPB1, SPACA6, CBX3P2, TRIM62, FAR1, SEPSECS, ILF3-DT, RCBTB1, AFG1L, SKIDA1, CRY1, RNFT2, ASCC3, TRIM44, PDCD2, MAP3K7, GTF3C4, UBE2MP1, PKD1L3, MSRB1,
LINC00294, ODAD1, NUCLEOLIN, FUNDC2, PALM, FIP1L1, STAG3, PCNX2, TECPR2, STX2, DTNB, PSMA7, WDR59, KANSL3, TMX4, WASH7P, ARHGAP11A, FGD5-AS1, MED12L, NORAD, XPA, DCAF4, DDX1, FBXO10, KDM3A,
NUSAP1, COPS5, ANAPC13, UNC119B, PSMD14, AKIRIN2, IFT38, ORC3, GPR19, USP6, ZNF286B, RAB6B, DTWD1, LOC286437, ARHGEF25, ZNF689, TFDP2, BCLAF1, TRAF3IP2-AS1, PIP4P2, PKNOX1, ELMO2, FTL, CASTOR3P, ATP5MC3,
GPRASP3, NUDT2, PKD2, VWA5B2, METTL16, NRSN2-AS1, ZBED11, TRPC1, PLCG1, NDUFA8, SLC39A5, FTO, REV3L, NOSTRIN, SLC2A12, DCTN5, RMND5A, TWF2, ZNF23, GAL3ST4, LIN7C, ZNF513, DTD1, NUP98, USP27X,
PSMF1, SMIM26, SPEF1, C8orf33, TUBB1, OIP5, DNAJC17, IMPA1, SNORA17B, COA1, LOC100506473, STX18, PEF1, TSPAN33, KREMEN1, NYAP1, PHLDB3, ARMC5, COPS8, LOC100506990, CLCN4, CRHR1, KLC1, USP16, ATP6V0E2-AS1,
NIFK-AS1, INTS8, GPR162, EML5, SLC25A12, PTP4A1, TEX261, ASXL1, MPP2, ASB1, PPFIA3, EYS, UNC50, CTNNBL1, ZNF771, KBTBD8, SLC60A2, STON1-GTF2A1L, UQCRB, MRPS26, PCNA-AS1, CES3, EIF4E3, ACSBG2, ZDHHC14,
SWSAP1, ODC1, SGCB, MRPL30, EMC8, MRPS28, RASL11B, NDUFS1, ABCC5, MAP1LC3B2, EXOSC2, PER1, NXT1, PIPOX, CTRL, PRXL2B, SNX32, TEX28, SIRPA, SPATA31H1, TTC41P, SNTB2, GCSHP3, CCDC25, ILK,
VPS16, VBP1, C20orf144, LOC100630918, STK11IP, MEIS3, DHX35, CYBA, LOC285819, DCTPP1, SIRT3, C21orf91-OT1, SFT2D3, XXYLT1, VPS4A, SMARCD3, POLR1E, TMCC2, LANCL1, DISC1, DPY19L4, PPID, QRSL1, ACVR1B, SCMH1,
LOC646214, ATG5, SNX29, SNORD118, MRPL50, TRIM32, NAA16, TOP2B, TP53TG5, THRA, C9orf40, CCP110, MTFR1L, EFEMP2, UQCC1, ZNF641, RPA2, RPRD1B, MRGBP, CXorf38, XPO1, HSPD1, SNORA50A, NME7, GATAD1,
LOC100505870, LOC401068, GFER, ZSWIM1, MYG1, LOC389765, MMADHC, PEDS1, THOC1, H4C3, COMMD8, PAIP2B, ODF2, SPG11, SLC46A3, U2AF1, NUDT21, NT5C, MSANTD2, CA12, IFTAP, INO80, SNORD34, ZNF106, SYNGAP1,
TANGO6, MMS22L, CACHD1, MIMS1, MIR4292

Gene set: NCI-H1869
disease: squamous cell carcinoma (lung primary) (Cell Line Ontology, CLO_0008024)
